# classical complement pathway

Organism: Homo sapiens
Source: Rat Genome Database Pathway Ontology annotations
Evidence codes: ISO sequence orthology

The classical complement pathway is one of the three biochemical pathways of the complement system. It is activated by antigen-bound antibodies.

Genes annotated directly (3):
- C4A (complement C4A (Chido/Rodgers blood group)): ISO PMID:16367929
- C3 (complement C3): ISO PMID:16367929
- CRP (C-reactive protein): ISO PMID:16367929

Identifier: PW:0000503
Parent terms: is a complement system pathway
